Organism: Danio rerio
Source: ZFIN single-gene phenotypes, by affected structure or process
Aspect: biological process

Genes whose perturbation gives this phenotype (1):
- chn1 (chimerin 1): (decreased process quality) WT + MO1-chn1 ZDB-PUB-131119-12; (decreased process quality) WT + MO3-chn1 ZDB-PUB-131119-12

Phenotype: oculomotor nerve formation
The process that gives rise to the oculomotor nerve. This process pertains to the initial formation of a structure from unspecified parts. This motor nerve innervates all extraocular muscles except the superior oblique and the lateral rectus muscles. The superior division supplies the levator palpebrae superioris and superior rectus muscles. The inferior division supplies the medial rectus, inferior rectus and inferior oblique muscles. This nerve also innervates the striated muscles of the eyelid. Pupillary constriction and lens movement are mediated by this nerve for near vision. In the orbit the inferior division sends branches that enter the ciliary ganglion where they form functional contacts (synapses) with the ganglion cells. The ganglion cells send nerve fibers into the back of the eye where they travel to ultimately innervate the ciliary muscle and the constrictor pupillae muscle.
Identifier: GO:0021623
Parent terms: is a cranial nerve formation; part of oculomotor nerve morphogenesis
